Organism: Rattus norvegicus
Source: Alliance of Genome Resources disease annotations
Evidence codes: IEA electronic annotation

Associated genes (1):
- Card14 (caspase recruitment domain family, member 14): implicated via orthology, IEA based on CARD14 (Hsa), Card14 (Mmu)

Disease: psoriasis 2
A psoriasis that has material basis in heterozygous mutation in the CARD14 gene on chromosome 17q25.
Identifier: DOID:0080475
Synonyms: Psoriasis Susceptibility 2; PSORS2
Parent terms: is a psoriasis
